# neutrophil activation

Organism: Mus musculus
Source: Gene Ontology annotations
Aspect: biological process
Evidence codes: IBA biological aspect of ancestor; IDA direct assay; IEA electronic annotation; IMP mutant phenotype; ISO sequence orthology; ISS sequence or structural similarity

The change in morphology and behavior of a neutrophil resulting from exposure to a cytokine, chemokine, cellular ligand, or soluble factor.

Genes annotated directly (10):
- Cxcl5 (C-X-C motif chemokine ligand 5): involved in, IEA
- Cxcr2 (C-X-C motif chemokine receptor 2): involved in, IEA; ISO
- Fcgr4 (Fc receptor, IgG, low affinity IV): involved in, IMP PMID:18097064
- Il15 (interleukin 15): involved in, ISS; IBA; IEA; ISO
- Il18 (interleukin 18): acts upstream of or within, IDA PMID:15843532
- Il18rap (interleukin 18 receptor accessory protein): acts upstream of or within, IMP (happens during cellular response to interleukin-18) PMID:15843532
- Kmt2e (lysine (K)-specific methyltransferase 2E): involved in, IMP PMID:18854576
- Prg3 (proteoglycan 3): involved in, IEA; ISO
- Prkcd (protein kinase C, delta): involved in, IEA; ISO
- Traf3ip2 (TRAF3 interacting protein 2): involved in, IMP PMID:19155512

Genes annotated directly: involved in, ISS; IEA; ISO (5):
- Camp (cathelicidin antimicrobial peptide)
- F2rl1 (F2R like trypsin receptor 1)
- Ctsg (cathepsin G)
- Anxa1 (annexin A1)
- Ccl5 (C-C motif chemokine ligand 5)

Further genes annotated to more specific terms (14):
- Dnase1l3 (deoxyribonuclease 1-like 3)
- Gkn2 (gastrokine 2)
- Tyrobp (TYRO protein tyrosine kinase binding protein)
- Myo1f (myosin IF)
- Stxbp3 (syntaxin binding protein 3)
- Syk (spleen tyrosine kinase)
- Vamp7 (vesicle-associated membrane protein 7)
- Myd88 (myeloid differentiation primary response gene 88)
- Anxa3 (annexin A3)
- Stx11 (syntaxin 11)
- Scnn1b (sodium channel, nonvoltage-gated 1 beta)
- Stxbp2 (syntaxin binding protein 2)
- Fcer1g (Fc receptor, IgE, high affinity I, gamma polypeptide)
- Dnase1 (deoxyribonuclease I)

Identifier: GO:0042119
Parent terms: is a granulocyte activation
Child terms with annotated genes: neutrophil activation involved in immune response (14)
